# PKCD (protein kinase C delta)

Organism: Homo sapiens
Source: KEA3, The Kinase Library library
Content: substrates predicted from peptide-array kinase motifs

Predicted substrates (932):
AATF, ABCB1, ABL1, ABL2, ABR, ACAP1, ACIN1, ADD1, ADD2, ADD3, ADRA1A, ADRB1, ADRB2, AEBP2, AGAP3, AHNAK2, AKAP12, AKAP13, AKAP5, AKAP6, AKAP9, AKNA, ALKBH5, ALPK3, ALYREF,
AMPH, ANKRD33B, ANKS1A, APC, APIP, APTX, AQP9, ARFGEF2, ARHGAP10, ARHGAP11A, ARHGAP21, ARHGAP23, ARHGAP26, ARHGAP35, ARHGAP39, ARHGAP9, ARHGEF11, ARHGEF12, ARHGEF16, ARHGEF17, ARHGEF18, ARHGEF2, ARHGEF26, ARHGEF5, ARHGEF7,
ARID3A, ARL6IP4, ARL6IP6, ARPC5, ARRB1, ARX, ATF1, ATF7IP, ATOSB, ATP1A1, ATP8B1, ATR, ATRX, AURKB, BAG6, BARD1, BAZ1B, BCAS1, BCCIP, BCL11B, BCL7C, BCR, BEGAIN, BICD1, BIRC6,
BIVM, BLM, BLNK, BLTP2, BLVRA, BMI1, BMP2K, BNC1, BNIP3, BOD1L1, BORCS6, BRD2, BSN, BTK, C2CD2, C2CD2L, CABLES2, CACNA1B, CACNA1C, CACNA1H, CACNG2, CAMSAP1, CAMSAP2, CAMSAP3, CAPN1,
CAPN2, CARD9, CARMIL1, CASKIN1, CASKIN2, CASP3, CASP6, CASR, CBX3, CBX4, CCDC120, CCDC8, CCDC86, CCDC88B, CCNYL1, CCT6A, CCT8, CD74, CDC25A, CDC25B, CDC27, CDC42BPA, CDC42BPB, CDCA2, CDCA7,
CDCA8, CDK12, CDK17, CDK9, CDKN1A, CDKN1B, CDR2L, CENPA, CENPK, CEP128, CEP170B, CEP41, CEP68, CFTR, CHD1, CHD4, CHERP, CHGA, CHKB, CHN2, CHRM1, CKAP2, CLCN2, CLCN3, CLINT1,
CLK2, CLK3, CLK4, CNOT1, COBLL1, COIL, COMMD3-BMI1, COPS7A, CPSF6, CRACDL, CRACR2B, CREB1, CREBZF, CRYBG1, CRYBG3, CTDSPL2, CTNNA1, CTNND1, CTNND2, CWC22, CYB5B, CYP3A4, CYTH1, CYTH2, DAB2,
DAPK1, DAPK3, DAXX, DCBLD1, DCLRE1C, DDA1, DDX20, DDX3X, DEF6, DENND1A, DENND1C, DENND3, DENND6A, DEPDC5, DGAT1, DGKZ, DIAPH2, DIDO1, DKC1, DLC1, DLG1, DLG5, DLGAP4, DMXL1, DNTTIP2,
DOCK1, DOCK6, DOCK8, DOT1L, DPYSL2, DR1, DRD2, DSN1, DSP, DUOX1, DUSP10, DUSP11, DUSP7, DUSP9, DVL3, DYNC1LI2, E2F1, EDNRA, EFR3A, EFR3B, EFS, EGFR, EHBP1, EHBP1L1, EI24,
EIF2S2, EIF4B, EIF4G1, EML3, ENGASE, EP300, EP400, EPB41L2, EPHA2, EPS15, EPS8L1, EPS8L2, ERBB2, ESF1, ESR1, ESR2, ETHE1, EXOC3L2, F11R, FAM110C, FAM219A, FAM241B, FAM47A, FARP2, FASN,
FBXO42, FBXW7, FEN1, FGF1, FGG, FHDC1, FHOD1, FHOD3, FIGNL1, FLNB, FMNL2, FMNL3, FOXG1, FOXJ2, FOXK1, FOXK2, FOXO1, FOXO3, FOXP1, FOXP3, FRMD4B, FRS2, FRYL, FSCN1, FTSJ3,
FXYD1, GABRB1, GABRB3, GANAB, GAS7, GATA1, GATA2, GATA6, GEM, GEMIN2, GHRL, GIPC1, GIT2, GJA1, GLUL, GMIP, GNA12, GNAZ, GNS, GPATCH2, GPATCH8, GPR15, GPRIN1, GRIA1, GRIK1,
GRIN1, GRIN2B, GRK4, GRK7, GRM7, GRN, GTF3C1, GTSE1, H1-10, H1-4, H2AC18, H2AC19, H2AC20, H2AC21, H2AC6, H2AX, H2BC3, HBP1, HBS1L, HDAC6, HEATR3, HECW1, HELLS, HERC1, HES1,
HEXD, HEXIM1, HIVEP1, HLA-A, HMGB1, HMGN1, HMGN5, HNRNPA1, HNRNPA1L2, HNRNPA2B1, HNRNPK, HNRNPL, HNRNPU, HOOK1, HOXA9, HPS3, HPSE, HRC, HSD17B11, HSPG2, HTT, IER2, IFI16, IGF2BP3, IGFBP3,
IGHMBP2, IL1A, IL2RA, ILDR1, ILF3, ILK, INCENP, INF2, INO80C, INTS3, IRAG1, IRAG2, IRF2BP2, IRF2BPL, IRS1, IRS2, JADE2, JPH1, JSRP1, JUP, KALRN, KANK1, KANK3, KAT5, KATNA1,
KCNAB2, KCNC4, KCNH2, KCNJ16, KCNJ8, KCNK12, KCNK3, KCNK9, KCNN2, KCNQ2, KCNQ3, KCNQ5, KCTD10, KCTD15, KDM1A, KHDRBS1, KIAA1671, KIF14, KIF1C, KIF23, KIF27, KIF2A, KIF2C, KIF3A, KIFAP3,
KIN, KIR3DL1, KIT, KLC4, KLF10, KMT2A, KMT2B, KMT2D, KNL1, KNOP1, KPNA3, KPNA6, KRAS, KRT18, KRT19, KTN1, L1CAM, LAD1, LARP1, LARP4B, LATS2, LBR, LDB1, LEMD2, LHX3,
LIMA1, LIMCH1, LIMK2, LIN28B, LLGL1, LLGL2, LMF2, LMO7, LRCH4, LRFN4, LRP2, LTF, LUC7L2, LYST, MACF1, MAGI3, MAP2, MAP3K11, MAP3K2, MAP3K7, MAP4K3, MAP7D1, MAPKAP1, MARCKS, MARCKSL1,
MARVELD3, MCF2L, MCM2, MCM4, MDC1, MDFI, MED14, MEIS2, MELK, MEPCE, MEX3B, MEX3C, MEX3D, MICAL3, MICALL1, MIDEAS, MIIP, MISP3, MKI67, MLF2, MLLT1, MLLT3, MLPH, MLXIPL, MORC3,
MORF4L2, MPP1, MPRIP, MRE11, MSH6, MSX2, MTCL1, MTCL2, MTF2, MTMR10, MTMR14, MTUS1, MVD, MYBPC3, MYL9, MYO18A, MYO1E, MYO1F, MYO7B, MYOD1, NAB2, NADK, NAV1, NBR1, NCAPD2,
NCAPD3, NCAPH, NCBP1, NCF1, NCF4, NCK1, NCKAP5, NCOA6, NCOR2, NDE1, NECTIN4, NELFA, NEO1, NEXN, NF1, NFATC1, NFATC4, NFKB2, NFKBIA, NGEF, NGFR, NHERF1, NHS, NHSL3, NIFK,
NKAP, NKX3-1, NLGN4X, NOC2L, NOLC1, NOP2, NOP56, NOP58, NOS3, NR2F6, NR4A1, NRDC, NRF1, NSD1, NSD2, NSF, NSMCE4A, NUCKS1, NUDC, NUFIP2, NUMA1, NUMB, NUMBL, NUP133, NUP98,
NUSAP1, NVL, OGFR, ORAI1, ORC2, OSBPL10, OSBPL3, OSBPL9, OXR1, P2RY2, P3H3, P4HA1, PA2G4, PABPC1, PABPC1L2A, PABPC1L2B, PABPC3, PABPC4, PACS2, PACSIN2, PAK2, PAK3, PAK4, PALLD, PALS2,
PARP4, PCF11, PCM1, PDCD4, PDE11A, PDE3A, PDE3B, PDE8A, PDGFRA, PDXDC1, PEBP1, PEG3, PELI1, PFKFB2, PFKP, PGBD3, PHACTR3, PHF14, PHF2, PHF3, PHF6, PHLDB1, PHLPP2, PIANP, PIK3AP1,
PIKFYVE, PIMREG, PIN1, PITPNA, PITPNB, PITPNM1, PKD2, PKP1, PKP3, PKP4, PLCG2, PLCH1, PLCL1, PLCL2, PLD1, PLEC, PLEK, PLEK2, PLEKHA3, PLEKHA5, PLEKHA6, PLEKHG3, PLEKHN1, PLIN5, PLPP7,
PLXNB1, PML, PNISR, PNPO, POLR3C, POLR3D, POM121C, PPARGC1A, PPFIA3, PPHLN1, PPIG, PPIL4, PPM1H, PPP1CA, PPP1R10, PPP1R12A, PPP1R12B, PPP1R12C, PPP1R13L, PPP1R18, PPP1R3G, PPP2R5A, PPP2R5D, PREX1, PRICKLE1,
PRICKLE3, PRKDC, PRL, PRM2, PRP4K, PRPF38B, PRPF40A, PRRC2A, PRRC2C, PRRT3, PSEN1, PTGDR2, PTPN12, PTPN14, PTPN22, PTPN5, PTPN6, PTPRA, PTPRB, PXN, PYGB, PYGO2, RAB25, RAB40C, RACGAP1,
RACK1, RAD17, RAD18, RAD54B, RALA, RALB, RALBP1, RANGAP1, RAP1B, RAP1GAP, RAP1GAP2, RAPGEF6, RAPH1, RARA, RARG, RASAL2, RASAL3, RASD2, RASGRP1, RASGRP2, RASGRP3, RASSF1, RASSF4, RASSF8, RBM15B,
RBM17, RBM25, RBM34, RBM5, RBM8A, RBSN, REEP3, REM2, REV3L, REXO4, RGS18, RICTOR, RIF1, RIPOR2, RIPOR3, RND3, RNF111, RNF217, RNMT, RNPS1, ROCK2, RPGR, RPL15, RPL28, RPP38,
RPRD1B, RPS6, RPS6KB2, RRAD, RSBN1, RSL1D1, S1PR1, S1PR4, SACK1H, SALL3, SAMSN1, SASH3, SBNO1, SBSPON, SCAF1, SCAF11, SCN7A, SELL, SEPTIN2, SEPTIN9, SERF2, SETD1A, SETD2, SETMAR, SF1,
SF3B1, SF3B2, SFSWAP, SGCB, SH2B1, SH3RF2, SHC1, SHKBP1, SHROOM3, SLA2, SLC12A5, SLC14A2, SLC18B1, SLC39A7, SLC4A4, SLC66A2, SLC8B1, SLC9A1, SLF2, SLTM, SLX9, SMARCB1, SMARCC1, SMCHD1, SNAI2,
SON, SOX9, SP100, SPAG5, SPATS2L, SPECC1, SPEN, SPN, SPNS1, SRC, SRGAP2, SRRM1, SRRM2, SRSF1, SRSF10, SRSF11, SRSF2, SRSF3, SRSF4, SRSF7, SRSF8, SRSF9, SSRP1, SSTR5, STAR,
STK11IP, STK39, STX5, STXBP5, SUFU, SUN1, SUPT16H, SVIL, SYNE1, SYNE2, SYNE4, SYNPO2, SYT6, SYTL1, SYTL2, TACC1, TACC2, TACC3, TACSTD2, TAF15, TAF2, TANC1, TAOK1, TAOK2, TAPT1,
TASOR, TBC1D1, TBC1D10B, TBC1D4, TCEAL1, TCF20, TECR, TERT, TFAP2A, TGFB1I1, TGM1, TGM2, THSD1, TIMM50, TJP2, TJP3, TKFC, TMEM169, TNFRSF1A, TNFRSF4, TNNI3, TNNT2, TNRC6C, TNS1, TOP2A,
TOPBP1, TOPORS, TOR4A, TP53, TP53RK, TPD52L2, TPPP, TPR, TPX2, TRA2A, TRA2B, TRIM17, TRIM29, TRIM56, TRIP12, TRMO, TROAP, TRPC1, TRPC3, TRPC6, TRPM4, TRPM8, TRPS1, TRPV1, TRPV6,
TTF1, TTK, TTN, TUSC2, TWIST1, U2SURP, UBASH3B, UBE2O, UBR5, UFD1, UHRF1, UNK, URI1, USP1, USP13, USP24, USP35, USP43, UTP20, VANGL1, VDR, VHL, VIRMA, VPS13D, VRK1,
VTN, WDR11, WDR13, WIPF1, WIPF2, WNK1, WNK4, YBX3, YJU2B, YWHAB, YWHAG, YWHAZ, YY1, ZBTB44, ZC3H11A, ZC3H11B, ZC3H13, ZC3HAV1, ZCCHC17, ZFC3H1, ZFP36L1, ZFP91, ZFYVE26, ZMYM4, ZNF148,
ZNF318, ZNF561, ZNF562, ZNF609, ZNF687, ZNF830, ZZZ3
